Microtus ochrogaster: curated Gene Ontology annotations
Source: UniProt-GOA
Evidence codes: ISS sequence or structural similarity

isocitrate dehydrogenase (NADP+) activity (molecular function, GO:0004450)
- IDH1 (Isocitrate dehydrogenase [NADP] cytoplasmic): enables, ISS

magnesium ion binding (molecular function, GO:0000287)
- IDH1: enables, ISS

protein homodimerization activity (molecular function, GO:0042803)
- APOA1 (Apolipoprotein A-I): enables, ISS

extracellular exosome (cellular component, GO:0070062)
- APOE (Apolipoprotein E): located in, ISS

extracellular region (cellular component, GO:0005576)
- APOA1: located in, ISS
- APOE: located in, ISS
- APOC2 (Apolipoprotein C-II): located in, ISS

extracellular vesicle (cellular component, GO:1903561)
- APOE: located in, ISS

multivesicular body, internal vesicle (cellular component, GO:0097487)
- APOE: located in, ISS

2-oxoglutarate metabolic process (biological process, GO:0006103)
- IDH1: involved in, ISS

isocitrate metabolic process (biological process, GO:0006102)
- IDH1: involved in, ISS

melanosome organization (biological process, GO:0032438)
- APOE: involved in, ISS
